Organism: Homo sapiens
Source: miEAA, GO Annotations indirect mature

microRNAs (313):
hsa-let-7b-5p, hsa-miR-1-3p, hsa-miR-101-3p, hsa-miR-103a-3p, hsa-miR-105-5p, hsa-miR-106a-3p, hsa-miR-106a-5p, hsa-miR-106b-3p, hsa-miR-106b-5p, hsa-miR-107, hsa-miR-10a-5p, hsa-miR-10b-5p, hsa-miR-1185-5p, hsa-miR-1193, hsa-miR-1229-5p, hsa-miR-1249-5p, hsa-miR-1250-3p, hsa-miR-125b-2-3p, hsa-miR-1272, hsa-miR-128-3p, hsa-miR-1287-5p, hsa-miR-129-5p, hsa-miR-1293, hsa-miR-1294, hsa-miR-130a-3p,
hsa-miR-130a-5p, hsa-miR-130b-3p, hsa-miR-1321, hsa-miR-1343-5p, hsa-miR-139-5p, hsa-miR-141-3p, hsa-miR-142-5p, hsa-miR-144-3p, hsa-miR-151a-3p, hsa-miR-152-3p, hsa-miR-152-5p, hsa-miR-153-3p, hsa-miR-155-3p, hsa-miR-155-5p, hsa-miR-15a-3p, hsa-miR-16-1-3p, hsa-miR-16-5p, hsa-miR-17-3p, hsa-miR-17-5p, hsa-miR-181a-5p, hsa-miR-181b-5p, hsa-miR-181c-5p, hsa-miR-182-3p, hsa-miR-182-5p, hsa-miR-1827,
hsa-miR-186-5p, hsa-miR-18a-3p, hsa-miR-18a-5p, hsa-miR-190a-5p, hsa-miR-190b-5p, hsa-miR-1910-3p, hsa-miR-1915-3p, hsa-miR-193a-3p, hsa-miR-193b-3p, hsa-miR-197-5p, hsa-miR-19a-3p, hsa-miR-19b-3p, hsa-miR-200a-3p, hsa-miR-200a-5p, hsa-miR-200c-3p, hsa-miR-200c-5p, hsa-miR-205-5p, hsa-miR-206, hsa-miR-20a-3p, hsa-miR-20a-5p, hsa-miR-20b-5p, hsa-miR-21-3p, hsa-miR-21-5p, hsa-miR-210-3p, hsa-miR-2115-3p,
hsa-miR-2116-5p, hsa-miR-214-3p, hsa-miR-216a-5p, hsa-miR-216b-3p, hsa-miR-217-5p, hsa-miR-218-2-3p, hsa-miR-22-3p, hsa-miR-22-5p, hsa-miR-221-3p, hsa-miR-222-3p, hsa-miR-2355-5p, hsa-miR-2392, hsa-miR-23a-3p, hsa-miR-23b-3p, hsa-miR-2467-3p, hsa-miR-25-3p, hsa-miR-26a-1-3p, hsa-miR-26a-2-3p, hsa-miR-26a-5p, hsa-miR-26b-5p, hsa-miR-28-5p, hsa-miR-296-3p, hsa-miR-29a-3p, hsa-miR-29a-5p, hsa-miR-29b-3p,
hsa-miR-29c-3p, hsa-miR-300, hsa-miR-301a-3p, hsa-miR-301a-5p, hsa-miR-301b-3p, hsa-miR-302a-3p, hsa-miR-3065-5p, hsa-miR-3132, hsa-miR-3139, hsa-miR-3144-3p, hsa-miR-3144-5p, hsa-miR-3150a-3p, hsa-miR-3150b-3p, hsa-miR-3175, hsa-miR-3190-5p, hsa-miR-3191-3p, hsa-miR-3194-3p, hsa-miR-3199, hsa-miR-32-5p, hsa-miR-3201, hsa-miR-320a-3p, hsa-miR-326, hsa-miR-329-3p, hsa-miR-330-5p, hsa-miR-335-5p,
hsa-miR-338-3p, hsa-miR-33a-5p, hsa-miR-33b-3p, hsa-miR-33b-5p, hsa-miR-340-3p, hsa-miR-34a-3p, hsa-miR-34a-5p, hsa-miR-3605-5p, hsa-miR-361-5p, hsa-miR-3612, hsa-miR-3613-3p, hsa-miR-3617-5p, hsa-miR-362-3p, hsa-miR-363-5p, hsa-miR-3652, hsa-miR-3658, hsa-miR-365a-5p, hsa-miR-365b-5p, hsa-miR-3671, hsa-miR-3675-3p, hsa-miR-3678-3p, hsa-miR-3679-5p, hsa-miR-370-5p, hsa-miR-375-3p, hsa-miR-376a-5p,
hsa-miR-377-3p, hsa-miR-381-3p, hsa-miR-382-5p, hsa-miR-3907, hsa-miR-3926, hsa-miR-3929, hsa-miR-3941, hsa-miR-423-5p, hsa-miR-425-5p, hsa-miR-4257, hsa-miR-4272, hsa-miR-4273, hsa-miR-4276, hsa-miR-4279, hsa-miR-429, hsa-miR-4293, hsa-miR-4316, hsa-miR-432-5p, hsa-miR-4328, hsa-miR-4430, hsa-miR-4457, hsa-miR-4478, hsa-miR-4483, hsa-miR-4487, hsa-miR-4489,
hsa-miR-4505, hsa-miR-4510, hsa-miR-4649-3p, hsa-miR-4651, hsa-miR-4652-5p, hsa-miR-4653-3p, hsa-miR-466, hsa-miR-4667-5p, hsa-miR-4672, hsa-miR-4677-5p, hsa-miR-4684-5p, hsa-miR-4689, hsa-miR-4700-5p, hsa-miR-4717-3p, hsa-miR-4726-3p, hsa-miR-4739, hsa-miR-4756-5p, hsa-miR-4777-3p, hsa-miR-4779, hsa-miR-4784, hsa-miR-4786-5p, hsa-miR-4790-3p, hsa-miR-4791, hsa-miR-485-5p, hsa-miR-486-5p,
hsa-miR-492, hsa-miR-494-3p, hsa-miR-494-5p, hsa-miR-497-5p, hsa-miR-498-5p, hsa-miR-5003-5p, hsa-miR-5007-5p, hsa-miR-505-3p, hsa-miR-513b-5p, hsa-miR-518c-3p, hsa-miR-5190, hsa-miR-519a-3p, hsa-miR-519c-3p, hsa-miR-519d-3p, hsa-miR-520d-5p, hsa-miR-524-5p, hsa-miR-526b-5p, hsa-miR-539-5p, hsa-miR-543, hsa-miR-548aa, hsa-miR-548ac, hsa-miR-548ap-3p, hsa-miR-548as-3p, hsa-miR-548av-3p, hsa-miR-548bb-3p,
hsa-miR-548c-3p, hsa-miR-548d-3p, hsa-miR-548h-3p, hsa-miR-548s, hsa-miR-548t-3p, hsa-miR-548v, hsa-miR-548z, hsa-miR-5680, hsa-miR-5691, hsa-miR-5787, hsa-miR-580-3p, hsa-miR-584-5p, hsa-miR-597-3p, hsa-miR-603, hsa-miR-607, hsa-miR-6074, hsa-miR-608, hsa-miR-6085, hsa-miR-6127, hsa-miR-6129, hsa-miR-613, hsa-miR-6130, hsa-miR-6133, hsa-miR-637, hsa-miR-638,
hsa-miR-641, hsa-miR-650, hsa-miR-6505-5p, hsa-miR-6511a-5p, hsa-miR-6512-5p, hsa-miR-652-5p, hsa-miR-665, hsa-miR-6732-5p, hsa-miR-6739-3p, hsa-miR-6743-3p, hsa-miR-6745, hsa-miR-6748-5p, hsa-miR-6752-5p, hsa-miR-6756-5p, hsa-miR-6757-3p, hsa-miR-6763-5p, hsa-miR-6764-5p, hsa-miR-6766-5p, hsa-miR-6769a-5p, hsa-miR-6769b-5p, hsa-miR-6771-3p, hsa-miR-6778-3p, hsa-miR-6793-3p, hsa-miR-6797-5p, hsa-miR-6805-3p,
hsa-miR-6810-5p, hsa-miR-6813-5p, hsa-miR-6825-5p, hsa-miR-6826-5p, hsa-miR-6827-3p, hsa-miR-6840-3p, hsa-miR-6842-3p, hsa-miR-6842-5p, hsa-miR-6847-5p, hsa-miR-6849-3p, hsa-miR-6858-5p, hsa-miR-6884-5p, hsa-miR-7-1-3p, hsa-miR-7-2-3p, hsa-miR-708-5p, hsa-miR-7110-5p, hsa-miR-7155-5p, hsa-miR-7156-5p, hsa-miR-7160-5p, hsa-miR-718, hsa-miR-744-3p, hsa-miR-744-5p, hsa-miR-758-5p, hsa-miR-765, hsa-miR-7853-5p,
hsa-miR-7856-5p, hsa-miR-8052, hsa-miR-8065, hsa-miR-8089, hsa-miR-8485, hsa-miR-877-3p, hsa-miR-889-5p, hsa-miR-92a-1-5p, hsa-miR-92a-3p, hsa-miR-92b-3p, hsa-miR-93-5p, hsa-miR-939-5p, hsa-miR-98-3p

microRNA set: negative regulation of phosphatidylinositol 3-kinase signaling (GO:0014067)
